Olmesartan Action Pathway
Homo sapiens, SMPDB, Enrichment Map gene sets

Identifier: SMP0000163

Genes (7):
- ACE (angiotensin I converting enzyme)
- AGT (angiotensinogen)
- AGTR1 (angiotensin II receptor type 1)
- GNAQ (G protein subunit alpha q)
- GNB1 (G protein subunit beta 1)
- GNG2 (G protein subunit gamma 2)
- REN (renin)
